# low-density lipoprotein receptor activity

Organism: Homo sapiens
Source: Harmonizome dataset GO Molecular Function Annotations
Set type: molecular function
Association: gene-molecular function associations from curated gene annotations
Measurement: association by literature curation

Combining with a low-density lipoprotein particle and delivering the low-density lipoprotein into the cell via endocytosis. (Gene Ontology, GO_0005041)

Genes (10):
- CD36 (CD36 molecule (CD36 blood group))
- CXCL16 (C-X-C motif chemokine ligand 16)
- LDLR (low density lipoprotein receptor)
- LRP12 (LDL receptor related protein 12)
- LRP1B (LDL receptor related protein 1B)
- LRP6 (LDL receptor related protein 6)
- OLR1 (oxidized low density lipoprotein receptor 1)
- STAB1 (stabilin 1)
- STAB2 (stabilin 2)
- VLDLR (very low density lipoprotein receptor)

Link: http://amigo.geneontology.org/amigo/term/GO:0005041
